Organism: Homo sapiens
Source: Gene Ontology annotations
Aspect: biological process
Evidence codes: IBA biological aspect of ancestor; IDA direct assay; IEA electronic annotation; IGI genetic interaction; IMP mutant phenotype; ISS sequence or structural similarity

Genes annotated directly (13):
- ESR1 (estrogen receptor 1): involved in, ISS
- LRP6 (LDL receptor related protein 6): involved in, IMP PMID:15271658
- DIPK2A (divergent protein kinase domain 2A): involved in, IDA (occurs in cardiac muscle cell) PMID:24269490; IBA
- EDN1 (endothelin 1): involved in, IEA
- MIR21 (microRNA 21): involved in, ISS (occurs in vascular associated smooth muscle cell); ISS (occurs in vascular associated smooth muscle cell; part of hydrogen peroxide-mediated programmed cell death)
- MIR92A1 (microRNA 92a-1): involved in, ISS (occurs in vascular associated smooth muscle cell)
- LYPD3 (LY6/PLAUR domain containing 3): involved in, IGI with RNAcentral:URS00003E47B1_9606 (occurs in vascular associated smooth muscle cell) PMID:32151690
- IGF1 (insulin like growth factor 1): involved in, IDA PMID:16942485
- MAP2K5 (mitogen-activated protein kinase kinase 5): involved in, ISS; IEA
- STUB1 (STIP1 homology and U-box containing protein 1): involved in, IMP PMID:20724525; ISS; IEA
- GRIA4 (glutamate ionotropic receptor AMPA type subunit 4): involved in, IGI with RNAcentral:URS00003E47B1_9606 (occurs in vascular associated smooth muscle cell) PMID:32151690
- MAPK7 (mitogen-activated protein kinase 7): involved in, ISS
- APOH (apolipoprotein H): involved in, IDA PMID:15534879

Further genes annotated to more specific terms (5):
DNMT1 MIR138-1 MIR17 MIR210 SLC7A5

GO term: negative regulation of smooth muscle cell apoptotic process
Any process that stops, prevents, or reduces the frequency, rate, or extent of smooth muscle cell apoptotic process.
Identifier: GO:0034392
Synonyms: down regulation of smooth muscle cell apoptosis; down-regulation of smooth muscle cell apoptosis; downregulation of smooth muscle cell apoptosis; negative regulation of SMC apoptosis
Parent terms: is a negative regulation of muscle cell apoptotic process; is a regulation of smooth muscle cell apoptotic process
Regulates: negatively regulates smooth muscle cell apoptotic process
Child terms with annotated genes: negative regulation of vascular associated smooth muscle cell apoptotic process (7)
